MYC-19030024-MESC-mouse (part 2 of 2)
Mus musculus (genes given as human orthologs), Harmonizome dataset ChEA Transcription Factor Binding Site Profiles

Study: PMID:19030024
Set type: transcription factor binding site profile
Association: gene-transcription factor binding site profile associations from low-throughput or high-throughput transcription factor functional studies
Measurement: association by data aggregation

Genes, continued:
MTHFD2, VIRMA, SENP8, THRAP3, PRMT1, EIF3F, ZCCHC8, CYB5D2, HSP90B1, MCM3, PDE4A, NT5C3A, SPOUT1, DPY19L3, CNOT6L, ITFG2, TIMCC, ATF4, CDC42SE1, NUFIP1, RBL1, ABCE1, GFI1, LIPT1, RPF2,
DNAAF10, HMGB1, ADI1, SOD2, BANP, ACTRT3, DAD1, H2AC12, RPL35A, NUDT1, ZDHHC8, CSDE1, TAF15, GEMIN7, RMND1, SMC1A, RAD50, SART1, MTOR, H2BC17, MAFK, DCTPP1, ZNF638, TFB2M, SS18L2,
APOE, DOK2, ATP5PB, PLAGL2, ITPA, PIGB, TMEM41B, WDR75, NAA15, LRRC24, GRIK5, PNN, SS18, MUL1, ARV1, CHCHD3, NOA1, RRM2, GTF3A, POLG, COQ9, H4C16, SLC35F2, CLIC4, TERF1,
FBXL14, ZNF296, CKB, PTCD2, CNOT2, GEMIN5, E2F8, GPRC5C, FEN1, HNRNPU, EXOSC5, STYX, BRCA1, ARFGAP2, UROD, ANKS1A, ADAM17, LUC7L3, ST6GALNAC2, TMEM60, TAF1D, RNF4, ESRP1, WDR36, FTH1,
RECQL, SMG1, MRPL50, POP7, ATF7, TRA2B, RASL11B, CASP2, QTRT2, H4C11, RLIM, ADAT1, URI1, PMM2, WSB2, RSL1D1, PUM2, TSKU, RIBC1, H2AC14, RHEBL1, SLC30A6, TMEM50A, PTCRA, KDM6B,
ZNF524, DOLK, GNPAT, EMG1, BMP7, CLCN6, BYSL, LAMTOR1, SDF2L1, RCL1, CHTF8, RBBP6, MCCC2, HNRNPA2B1, MDK, GABPB2, NUFIP2, AKAP10, NARS1, EIF3C, H1-3, RINL, UBQLN4, SLC7A6OS, GSTA4,
PPP6C, DDX49, FKBP8, RDX, PCM1, TMEM165, ACY1, GPATCH4, RPS2, HSD17B12, MSX1, CAD, TBP, NEK1, TRAF1, UBA1, DDX18, FARP2, RIMOC1, RAD9A, ZDHHC5, GATA2, CCNE2, PRDX6, CYSRT1,
NAB2, RAP2B, ATRAID, PLP2, LAMTOR3, ATXN2L, SLC39A13, PNRC2, GEMIN6, ACSL5, TMEM239, FANCI, MAF1, ETFBKMT, SCRIB, MRPS10, ARFIP2, TLE1, RANBP1, MOAP1, DHX38, RTN4RL1, TTC5, INO80E, ODC1,
PALS2, NMD3, RPL8, APOC1, SBDS, NIF3L1, NUP214, RAN, H3C6, ESRP2, GTF3C5, RGS2, ENC1, MBOAT7, C1orf74, MTFR1, SLC12A7, METTL1, SNRNP70, PIDD1, TRAF4, CIART, CHEK2, RPLP2, TRIM35,
EXT1, KBTBD8, LMBR1, STX12, BLMH, CKS2, TNFRSF12A, LEPROTL1, COX5A, PYM1, IQCE, HAUS1, NUBP2, XPO1, EBNA1BP2, AARS1, PGK1, KATNBL1, KDM5B, ISG20L2, GNL1, SCAMP4, MRPL45, LUZP1, SKOR1,
OFD1, TPD52L2, LRWD1, MVB12A, COX6C, NXF1, PA2G4, ZNF384, CSNK1D, CHD1L, C12orf43, UBE2C, RPS5, ANKRD42, HARBI1, PDIA4, PPP1CA, SMPD3, NUDT6, ZNF408, CREB3L2, SLC25A36, ARIH1, CDC37, UTP14C,
TOP3B, HBP1, IMP3, RPL39, PPP2R2A, NEMF, PIGV, MTHFD1, POLD2, ATP5IF1, IRAK1BP1, DDIAS, CCN1, UBE2Q2, NOCT, ABCC5, LIN7C, B9D1, CAMTA2, CCNL2, FOXN3, PWP1, GDPD3, CHORDC1, POLR3H,
DRAXIN, CGGBP1, EMC10, REX1BD, RPL29, RERG, ENY2, RNF207, BRIX1, FYRD1, YME1L1, RER1, RANBP2, DPM2, SLC38A2, TSACC, YWHAE, UBB, SEC23IP, C11orf65, TSSK6, POGLUT1, U2AF2, CNIH1, NSA2,
CCDC86, COPS6, IPO9, ARHGDIG, ZNF704, USP22, GABRG3, METTL8, ACOT13, RDH13, NPTN, CDC6, GADD45B, MEX3C, ALG3, TMA16, RRAGC, OTUB1, EIF3D, GCSH, CDC14B, SCAF11, THOP1, ZHX2, MCFD2,
IPPK, LRRC2, MRPS31, RMP64, RFX1, CSE1L, WDR3, GRHL2, TENM4, PEF1, LASP1, CCT6A, EMSY, NFE2L1, FAHD1, ANKRD17, HSF1, XRCC5, SMARCD2, PKM, RNF32, HELT, IMPDH1, RING1, CNOT9,
CXCR4, MAP1LC3B, FIP1L1, TBL2, TNPO2, CCNL1, H3C4, SYNGR2, DCAF8, SKA2, NDUFS6, ANKRD27, CCDC40, GNL3, SET, MIMS1, NPM1, MAPK1IP1L, ZNF770, CBX3, TLX3, SDAD1, RRP9, RAB34, RBPMS,
IGFBP2, TDRD3, ULK1, HOXC11, ALKBH4, PHB1, WARS2, DNAJB9, STRIP1, ZC3H10, C5orf24, SHARPIN, SF3B3, LYSET, RWDD4, NR2C2AP, COPS3, KIF23, H2AC15, KTI12, ARID1A, MRPS14, PPP6R1, DHX15, HSD17B11,
VPS35L, SYVN1, MIDN, ZC3H11A, CAPNS1, TNFRSF9, MED1, NOL9, NDUFA7, PARN, TOMM40L, LIN28B, KIT, NUDT3, PPIL1, ADPGK, TFB1M, RPA2, TXNDC5, RPL17, POLR3B, RRAGB, SH2B3, PBDC1, NDUFAF3,
GTPBP2, RNF138, ANKLE2, GFPT1, OIP5, HK2, NT5DC2, SPAG16, CORO7, IARS1, FDX2, LRRC40, FAAP24, BRD8, SEC24C, MPHOSPH8, CLK4, BZW2, ATP5F1C, HAUS6, VAPA, LUC7L2, CARF, RLN2, INTS2,
CHPF, ACADM, CDKL3, PURB, TMED2, MCM6, H2BC13, CD37, ORC1, NEIL2, RPS19, UQCRQ, DHX9, HIKESHI, FIMP1, FTL, CDKN1C, ZFP42, SUV39H2, RPL37, PNPLA6, LAPTM4A, XTBD1, SOCS6, MRPL17,
EIF4EBP1, SLC35E4, OGFOD3, KNOP1, SRP19, RPL31, NSD3, ACTR1B, SLC26A6, CCND3, RPS17, KPNA1, KCNK5, DSCR8, LARS2, DUS1L, MAP2K1, TSPAN32, SNTB2, DCLRE1B, BLOC1S6, GPN1, WAPL, C1orf35, PDIA5,
S1PR2, RUSC2, ZFX, MEX3D, DNAJC2, MARS2, ZNF3, TMEM201, KRR1, UBE4B, TIMM10, RND2, CPSF4, RNF185, MIB2, CD63, ANKFY1, SCYL3, RBBP4, DCPH1, BOK, NOL12, CD2BP2, IMPDH2, TIMM50,
ARHGEF4, CDIN1, TERT, RASL10A, STK4, RPL9, PPP1CB, SRGAP2, P2RX3, TRMT1, GTF2E2, NR0B2, VMA12, ATP5F1B, IGF2BP3, TBCC, TM9SF2, SSR2, ARL6IP1, MCEE, GTF2I, H2AC13, GLYR1, PGAM1, RAD51,
ATP6AP1, ADPRS, GDF6, FERMT2, FASN, MSH6, DHODH, PCDH10, H2AC4, DDB1, GPN2, GSX1, USP21, CCNT2, RDH11, DNAJB1, STRAP, RPS27, RASA3, BLM, TPD52, SHPK, ALDH3B1, ELF3, TDH,
CRIP2, ZCCHC7, CTSD, RNF208, CFLAR, DDX20, RND3, MAP3K20, ZNF622, TMED10, NME6, WDR77, TARS1, NOP16, ZBTB40, ZNF175, RPS3, HAGH, ATM, PECR, EEF1E1, SLX1B, CENPP, CYB561A3, TPR,
ERCC8, MTX1, GRK6, TMEM80, WTAP, MTFR1L, PRPF3, BTBD9, PDIA6, SOX12, BHLHE41, TMEM67, AHCYL2, PPA1, PHYKPL, C14orf119, RRM1, LSM12, CDK5RAP1, PDCD6, REST, AK1, MMACHC, UBE3A, SUB1,
ABHD17C, RPL32, NUBP1, CGRRF1, PTCD3, ZMAT3, NUDT5, GTPBP10, HMGA1, FDXACB1, UFC1, PIP4P1, RAB13, MACO1, TMEM39B, GDF9, PPP2R3C, KIF13A, IER2, WDR4, NDUFB4, NDUFS7, TRIB1, TMEM248, SF3A1,
URM1, MAPK7, FXR1, TFRC, EXOSC1, HAUS2, XRCC6, TRAP1, RBM48, NFYA, SF3B1, BAMBI, CDK18, CALR3, DPP3, EVC2, GPAT4, NR4A2, GUCD1, MTG2, MON2, CPSF2, CPEB4, HABP4, ABCC10,
SIN3A, EIF3H, NUTM1, ACIN1, SLC25A6, KNTC1, ZNF32, SRRT, ANKMY2, KBTBD3, RPS24, ZNF205, EXOSC2, PEX1, CCDC59, CPPED1, H1-5, PUM1, DEK, SURF2, LETM2, IDUA, GLI1, VCF1, RAB27A,
CASP7, EIF4B, CCDC141, ZNF143, BTK, SLC19A1, RPL23A, ZMYND19, BARD1, FKBP1A, GET3, MRPS33, ETF1, RHEB, RPL10A, MACROD1, PES1, MSL1, POLA2, EDF1, GSTO1, MTPN, STC2, TRPM7, PLEKHA4,
STMN3, AKAP12, PTRH2, TTF1, ATCAY, MIA2, ZNRD2, DTWD1, SMAD7, C1orf159, CCNC, SERINC1, PPIF, TTC27, PPARGC1B, NDUFAB1, PUS10, ADIPOR2, ELAC2, NHLRC1, SAA3P, DPP7, PCCB, MAP7, ORAI3,
PRDM5, G2E3, ANP32A, LTB4R2, MRTO4, C15orf40, KDM1A, SON, MORC3, ACRBP, BDP1, PABPC4, QTRT1, XAB2, DEGS1, DDX19B, UVRAG, NXPH4, PINX1, MOB1B, LOC646862, R3HDM1, TMEM131L, PCGF2, VIPAS39,
AATF, TSC22D1, HADHB, RPS8, MGST3, GSK3B, APOA1, RLBP1, TSR2, FASTKD3, TMEM79, ZSCAN22, TXN, FXR2, ETV2, ZBTB41, RPL22L1, QKI, SPTBN1, DENR, PPP1R15A, ZBTB1, COMMD1, ECI1, RDM1,
MOB4, NOP58, RPS27L, INTS6, TFAP2C, ZNF687, FBL, SLC25A5, FIGN, IFRD2, AURKA, GATC, ZDHHC15, DCK, CLPTM1L, DCTN4, NMB, PDGFA, EAF1, LARP1B, MCMBP, POLR1B, MLLT6, EPC1, WARS1,
PSMD5, MRPS11, LOC101929327, ZBTB6, MRPS18B, CCNB1, DDX31, SUGP1, GLMN, JADE2, ZFP64, ECE2, METTL13, TIMM8B, GNA13, ZNF566, TCF4, SREBF1, CCDC137, PHPT1, SLC7A3, C12orf57, SPOP, NUP153, DNAJB4,
DCAF17, MTF2, TIPARP, PGD, RBM39, SRSF6, POLD3, TOR1AIP1, ELOC, RPS28, RUVBL2, XPO5, CDC25A, HMGXB3, POLA1, EIF3J, KIF18A, RPS7, SHMT1, SLC29A1, TCEANC, RIF1, NOAZFP, OSCAR, MRPL36,
SLC17A9, PIGW, SNRNP35, RPL22, MED21, IFT80, POLR2E, CCT7, MEPCE, ZGPAT, NHLRC3, DCUN1D4, ANKRD13B, ELK4, MRPL1, PKP4, NPHP1, POP5, C1orf174, ADRM1, CHAMP1, APBA3, KDM4B, SLC30A5, E2F1,
SENP3, TARDBP, DLX3, TOP2A, ARHGAP11A, HEY2, BLZF1, ALG2, SP1, ANAPC5, H2BC14, TARS2, ERGIC1, RIOX1, CYB5R1, HCFC1R1, USF1, SLC16A3, DEDD, CEP57, RPUSD2, CLK1, RAB10, NOL11, IL9R,
SLC38A10, MIEF2, RPL23, ID3, PCNP, ACTR3B, ZNRF2, RBX1, ID2, PPM1A, KIF20A, MRPL51, VPS50, ANGPTL4, WDFY1, TTC32, TSR1, NDUFS3, MYCBP, EBF3, MAGIX, DUS4L, DUSP6, GEMIN4, PRRG4,
PSMA1, BTF3, RHOB, LYPLAL1, SLC25A40, TXNDC12, PRKAR2A, SOAT1, LDOC1, CALU, FSAF1, MAD2L1BP, GMPR2, ABHD11, KPNA6, NECAP1, SLC25A33, RNF135, SLC9A8, NIT1, CLCN7, GTPBP6, PTPN2, COXFA4L2, SIX1,
C1QBP, PSMB1, LCN2, THTPA, TOB1, DDX39B, SUPT4H1, PPM1D, TAF10, FBXO27, METAP1D, DIAPH1, TRIM33, NUP85, TMEM33, GTPBP4, EIF5A, DNAJB6, RPS9, HSPA9, QTGAL, PHF7, RNF41, HDDC2, MCM4,
C2CD3, RBM5, KCNN2, ING5, MOGS, AMD1P2, PPM1B, PPP1R13L, CDK4, LEFTY2, SF3A2, LAMB1, SETD4, MAPK3, CDCA2, TBC1D24, NPTX1, PHOX2A, PPHLN1, PCNT, ENO3, SLC12A6, PWP2, RBM28, MED28,
KCNA7, CDCA8, SLC1A5, G6PC3, CIRBP, PCGF3, DPH7, MRPL48, PPP4R3A, ATP6V1F, PHF12, NAA50, GTPBP3, UBE2L3, NUDT21, GOT1, UBXN8, EIF3L, RAF1, HECTD3, EDA2R, GTF2F1, NMRAL1, APOM, FAM117A,
STRN4, PSEN1, UTP6, DGKA, HSD17B4, RACGAP1, TMED9, HNRNPD, REEP3, ZCWPW1, TSEN34, TMEM125, MRC2, TXNL1, GCFC2, GNAS, TACC1, LYRM7, ZFR2, PM20D2, DDX39A, FEM1A, RHOG, EIF3E, NHLRC2,
CTSL, THNSL1, INSRR, OMA1, NUDCD2, PATL1, SSBP4, NRF1, PLK1, MTBP, NFXL1, RPS27A, TOR1AIP2, SLC9B1, ANAPC16, MCM10, CEBPA, TCF3, FZD6, GTF3C2, CDC123, FAM53A, SRSF3, ARGLU1, CBLL1,
L3HYPDH, SLC25A26, CDK11B, DUSP7, SYNCRIP, MFSD11, BCL11B, MRRF, LMBRD2, INSL3, ANKRD28, COX8A, TOMM20, RPL37A, STK10, ATAT1, ABCB8, BUD13, WEE1, CCT5, PSMA6, DIDO1, PRCC, GRIN1, RBM8A,
BRD7, UBA52, KCTD5, H2AZ1, MXD3, RAI14, CWF19L2, OSTC, SUMF2, ZMPSTE24, SELENOS, XBP1, PIP4K2B, MRI1, SRD5A1, LRRC10, EGLN2, PIP5K1A, LNX2, POLR3A, MFAP3L, TKT, NTMT1, ATP5F1A, RCBTB1,
FPGS, CIPC, ATOX1, EXOSC10, DPH1, HUWE1, ABRAXAS1, UBTF, HSPD1, MBD3, NWD1, YWHAH, JPH4, SLC25A11, ZBTB21, ARL14EP, ZBTB45, MPDU1, GAS2L1, PFKP, TRIM28, ALDOA, GPT2, RBM4, MAPK11,
PASK, DUT, RSRC2, LEF1, MYCN, NPR3, GORASP2, MCM2, COX8BP, RBM34, POMP, DAXX, EFL1, ZFP62, POU4F2, PCK2, SPINT2, RPS11, POLR3D, H3C10, RAC3, GUK1, RPS21, SZRD1, MTIF2,
HMGN5, ITPR3, SLC6A9, C21orf91, SMYD1, PHLDA2, HMX1, SMG5, PUF60, NXT2, FOSL2, MED11, GGNBP2, RDH10, UBL4A, PARK7, GAR1, CDCA7, RPL15, GALNT11, RPS20, IFT52, UTP23, HEMK2, RBMX,
RAP2C, PPP3CB, CDKN1A, MIX23, CD68, MGME1, CCND2, CCDC90B, ACP1, CNNM1, RPL27A, AFAP1, CDK16, ALG8, ATF6B, ADSS2, BEX3, BCCIP, PAN3, SNX13, CEP95, TCP1, EEF1B2, TYW5, CAPRIN1,
GTF2H1, MRPS35, EIF4A1, FAM76B, GRK4, ATP6V0B, ASXL2, AAAS, GSTP1, INTS15, ANTXR1, U2SURP, SKIDA1, ATP5F1E, PRLHR, AMD1, SPMAP1, PPIA, DNAJA3, ODAD4, ZNF263, STAC2, NEDD4, KLF7, GALNT4,
AUP1, CDK19, TSPAN4, NUP88, TGIF1, PEX19, INTS7, POU2F1, KRTCAP3, NID2, LRRC3B, UTP25, CDCA7L, FNDC10, CWF19L1, SLC35E1, GIN1, ENKUR, ATP5MG, TSFM, PRPF4, DPAGT1, ADCY8, SRSF7, PRDM4,
CPSF3, PDCD11, GPN3, RPL14, UHRF1, CNOT8, EIF4G2, TOP3A, ARL6IP6, VPS26C, DBR1, LPAR2, CYP27B1, SNRPD3, KANK3, SFXN1, GATAD2A, PPP4C, SFXN2, NACC1, ANKRD49, ZNF639, MGA, BCL11A, PROX1,
YWHAG, IFITM2, COA7, ETV4, C3orf62, BCKDHA, HSPA5, CCDC106, PSMC3IP, DCPS, ZNF219, ENDOV, HNRNPUL1, DUS2, DRC8, CCDC32, TSLIG2, NISCH, KIF11, SFSWAP, UCHL1, TRIT1, PER1, POLR1F, ZNF672,
MUS81, TAF8, PSPH, PRMT8, PPAN, RAVER1, FABP3, MREG, ACVR2B, FASTKD5, CA3, SRD5A3, PITX1, PFKFB3, SMAD3, ETV6, CCNT1, INSIG1, SSRP1, SWAP70, TOMM7, OGG1, PRSS36, MSRA, NEK4,
MBD6, C5orf52, RAB8A, FERRY3, SPRED1, HSP90AB1, COIL, NTHL1, HAS2, FAM162A, PICALM, CBX7, SNRPB, PCOLCE, MPHOSPH10, CPN1, GFM2, CCND1, GCLM, C5orf22, TRAM1, YAP1, RPL27, ZNF274, SLC66A2,
SPTSSA, WDR5, MTSS1, MRPS34, ZNF710, SLC25A51, ZBTB26, TAF13, PSME3, RTN4IP1, NCAPH, PUS1, VAT1, AURKB, LARS1, SLC6A6, TRIM46, WDR12, LMF1, KAT8, ACTN3, ACTL6A, ATP13A1, SFXN5, TRMO,
SMC2, DHX8, RPUSD4, ZDHHC4, FZD7, NUP133, ZNF446, LRRN4, GOT2, DIS3, PPP1R8, PIK3IP1, NUP93, SNRPG, QSOX2, BCDIN3D, ZDHHC12, NEURL2, KCTD13, MRPL52, TOR1B, RSBN1, SHQ1, SLC25A32, FAM174C,
UQCR10, AGPAT5, SND1, PPCS, TRPM4, HROB, EEF1D, MARCKS, PNKD, ODR4, DRG1, HACD2, JAG1, CCDC158, HSPA4, ZMYND12, SNRPE, GFOD1, NOP2, DDX11, KMT5A, SMARCC1, ZMYND8, DDX5, TMEM209,
ARFRP1, POLR1A, ZNF281, EARS2, CDCA3, RSAD1, ALKBH2, TGS1, PAIP2B, DIO3, ANAPC1, CANX, NCAPD2, RPRD1B, MESD, AGK, SURF1, NUDT9, FUT9, IFRD1, LRRC25, DDX56, ABI2, MYO1G, NDUFA9,
SLBP, DIS3L2, COQ4, ERCC5, HNRNPAB, LRRC59, KDM3A, PCIF1, TMEM230, DVL2, FNBP4, FRAT1, TNFAIP1, THEM6, IBA57, LIG3, POLR2M, PBK, RHBDD3, SINHCAF, CHST2, ZFP36L2, FAM228B, COMTD1, FOXO3,
H2AC21, DBP, H2BC3, MT3, NAGPA, KEAP1, MRPL43, TRIM39, GDI2, EXO1, TIMM10B, BCL2L11, BRWD1, XRN2, ARHGDIA, TNPO3, STOML2, DNASE2, NPAT, IFFO2, SPSB2, C14orf39, SUMO3, EMB, RUVBL1,
NEK2, HMMR, EFTUD2, ARPC5L, TMEM97, ZRANB2, RIOK3, HNRNPF, ELP1, ZNF706, LPXN, TMEM183A, UNKL, PPP2R1A, CRISPLD2, LRIF1, NUDT19, VPS11, EP300, CRLF3, MTHFR, CDKAL1, TICRR, UBE2J2, SEC11A,
KCNK1, ATP2A2, HERC4, MOSPD3, OGT, ATP6V0E1, YWHAQ, MYNN, RIOX2, HS6ST1, MAP2K7, KCTD9, CEP68, POLR1G, TTC33, APPL1, ZMAT5, ATP5MC1, AMZ2, PPP1R16A, ZPR1, C12orf60, ST7L, BCKDK, BRCA2,
IRF2BPL, NDOR1, MFAP3, ZNF142, ALS2, GLB1, ERGIC2, HMGXB4, TIMM29, FASTKD4, CRYZL1, RRP1B, NCAPD3, CFAP119, EIF2S1, RABEPK, JARID2, VMAC, LAPTM4B, CTDNEP1, ZNF208, THAP7, SLC23A2, VPS36, PHRF1,
RSU1, RIMKLB, ACAP3, POLR2B, CDK2AP2, TRMT112, NEK8, MRPL2, HEATR5A, COX7B, UBE2G2, PSMB7, ICAM1, FAM3C, BCS1L, UHRF2, GTF2E1, BCLAF1, MCL1, ORC6, POLR1E, PTCH1, SUPT16H, CENPA, WASF2,
LRRC46, NEFH, SLTM, ISYNA1, BID, JMJD6, TPI1, LHX5, MRM3, IFT140, AHSA1, SMYD3, SLC35G1, CTU1, MAP3K7, MAN1B1, EEF2K, USP16, FHIP2A, HYOU1, ATAD5, C11orf24, DDX42, USP44, TOE1,
MRPS15, WDR74, BAG4, SHKBP1, WDR45B, KIF15, GMEB2, WRAP53, RPL19, PSRC1, RPSA, NLRP10, CSPG5, CUL5, NSUN4, EIF1AX, UBR7, PABPN1, EWSR1, KCTD7, TERF2, TMC6, COA4, MLLT10, KCTD15,
NGDN, SIK2, PHAX, PGM2L1, LRRTM1, OXNAD1, SALL4, SEC23A, NADK, CLTA, CENPL, NAA10, CCDC47, GRB10, H2BC27P, CHFR, ZNF565, E2F3, P4HB, ZC3H7A, RNASEH2A, CNOT11, H4C14, RGS20, PTEN,
TPRA1, RPL30, CACNB1, NABP2, SLC7A7, PPP4R3B, HILPDA, ARHGAP1, PSMG3, RPS13, TMEM268, MAP4K1, CRB3, CTBP1, FKBP10, NUP155, JPT2, PCBP1, YY1, AASDHPPT, RNASEK, DGCR8, ZFP36L1, FAM219B, CAPZA1,
GPR19, EAF2, MAGT1, ZKSCAN1, TERF2IP, RANBP3, ALG1, MBTPS2, PPP1R15B, GSPT1, DDX50, ZNF189, PDE8A, FAM234A, H3-3B, PALB2, JUN, XRCC4, MRPL18, GJA1, RNPC3, POMT1, BZW1, REV1, GNPNAT1,
PLEKHJ1, MRPL30, TMEM11, IDH3G, AHI1, DNAJC14, TOR3A, PUM3, FEM1B, AMPD2, ATAD2, POLR2A, ALDH18A1, WIPF2, APOBR, RABGGTB, LSM1, PRMT5, GPR180, CSNK2A1, PGRMC1, TMEM17, TSEN15, NRP2, PARP1,
TMEM18, TBL1XR1, RPL36, G3BP1, SARNP, MIF, HCN3, PRRC2B, RPL18A, FBXL22, DDX3X, RAB4A, MMAA, USP45, ASNS, MAP2K5
